Compound: apomorphine
Species: Homo sapiens
Database: DSigDB
Evidence: PubChem bioassay activity

Targets (16):
- AR (androgen receptor): Potency 23.9145 uM
- HTR2A (5-hydroxytryptamine receptor 2A)
- CYP2D6 (cytochrome P450 family 2 subfamily D member 6 (gene/pseudogene)): Potency 12.5893 uM
- TDP1 (tyrosyl-DNA phosphodiesterase 1): Potency 1.8837 uM; Potency 2.9855 uM; Potency 3.7586 uM; Potency 5.9569 uM
- EHMT2 (euchromatic histone lysine methyltransferase 2): Potency 1.4125 uM
- NFE2L2 (NFE2 like bZIP transcription factor 2): Ratio Potency (uM) 6.6819 uM
- HTR2C (5-hydroxytryptamine receptor 2C)
- HTR1A (5-hydroxytryptamine receptor 1A)
- DRD3 (dopamine receptor D3)
- CYP1A2 (cytochrome P450 family 1 subfamily A member 2)
- AHR (aryl hydrocarbon receptor): AhR Potency (uM) 2.66032 uM; Potency 5.9557 uM
- MAPT (microtubule associated protein tau): Potency 17.7828 uM; Potency 19.9526 uM; Potency 22.3872 uM
- STK33 (serine/threonine kinase 33)
- HTR2B (5-hydroxytryptamine receptor 2B)
- VDR (vitamin D receptor): Potency 35.4813 uM
- TP53 (tumor protein p53): Potency 6.3096 uM; Potency 25.1189 uM
